Organism: Rattus norvegicus
Source: Gene Ontology annotations
Aspect: biological process
Evidence codes: IMP mutant phenotype; ISO sequence orthology

Genes annotated directly (4):
- Bmp2 (bone morphogenetic protein 2): involved in, ISO
- Bmp5 (bone morphogenetic protein 5): involved in, ISO
- Dkk3 (dickkopf WNT signaling pathway inhibitor 3): involved in, ISO
- Rest (RE1-silencing transcription factor): involved in, IMP PMID:19342457; ISO

GO term: negative regulation of cortisol biosynthetic process
Any process that stops, prevents, or reduces the frequency, rate or extent of cortisol biosynthetic process.
Identifier: GO:2000065
Synonyms: negative regulation of cortisol biosynthesis; negative regulation of cortisol formation; negative regulation of cortisol synthesis
Parent terms: is a negative regulation of glucocorticoid biosynthetic process; is a negative regulation of alcohol biosynthetic process; is a regulation of cortisol biosynthetic process
Regulates: negatively regulates cortisol biosynthetic process
